GO term: myosin tail binding
Species: Canis lupus familiaris
Database: Gene Ontology annotations
Description: Binding to the tail region of a myosin heavy chain.
Identifier: GO:0032029
Parent terms: is a myosin heavy chain binding
Aspect: molecular function
Evidence codes: IEA electronic annotation

Genes annotated directly (1):
- SPTBN5 (spectrin beta, non-erythrocytic 5): enables, IEA
